Relations of Homo sapiens MRPL18 in curated interaction databases, through Pathway Commons

MRPL18 interacts with ACAD9 (BioGRID) [PMID 32877691]; AIFM1 (BioGRID) [PMID 27218139]; ALYREF (IntAct/BioGRID) [PMID 30833792]; APC (IntAct/BioGRID) [PMID 26496610]; ARGLU1 (IntAct) [PMID 30698747]; ARMC8 (BioGRID) [PMID 29911972, 33961781]; ATAD3A (IntAct) [PMID 22453275]; AUH (BioGRID) [PMID 32877691]; BCAR1 (BioGRID) [PMID 33001583]; C1QBP (BioGRID) [PMID 22904065]; CARS2 (BioGRID) [PMID 33961781]; CCDC137 (BioGRID) [PMID 33961781]; CHCHD1 (BioGRID) [PMID 32877691]; COQ5 (BioGRID) [PMID 27499296]; CS (BioGRID) [PMID 32877691]; CYLD (BioGRID) [PMID 27591049]; DBT (BioGRID) [PMID 33961781]; DDX28 (BioGRID) [PMID 33961781]; DLG3 (IntAct/BioGRID) [PMID 26496610]; DUSP11 (BioGRID) [PMID 27432908]; ERH (IntAct/DIP) [PMID 23236152]; FAHD1 (BioGRID) [PMID 33961781]; FARS2 (BioGRID) [PMID 33961781]; FGD1 (IntAct/BioGRID) [PMID 26496610]; FOXB1 (IntAct/BioGRID) [PMID 25609649].
MRPL18 interacts with FZR1 (BioGRID) [PMID 33306668]; GADD45GIP1 (IntAct/BioGRID) [PMID 25278503, 28892042, 33961781]; GATD3 (BioGRID) [PMID 32877691]; GFM1 (BioGRID) [PMID 32877691]; GID4 (BioGRID) [PMID 33961781]; GID8 (BioGRID) [PMID 33961781]; GRSF1 (BioGRID) [PMID 32877691]; GTPBP10 (BioGRID) [PMID 33961781]; H1-1 (BioGRID) [PMID 33961781]; H1-6 (IntAct/BioGRID) [PMID 24981860]; H1-7 (BioGRID) [PMID 33961781]; H2AC21 (BioGRID) [PMID 33961781]; H2AC4 (BioGRID) [PMID 33961781]; H2AC8 (BioGRID) [PMID 33961781]; HERC2 (BioGRID) [PMID 33961781]; HINT2 (BioGRID) [PMID 32877691]; HNF4A (BIND) [PMID 14988562]; HNRNPA1 (BioGRID) [PMID 25324306]; HSCB (IntAct/BioGRID) [PMID 28380382]; HTRA2 (BioGRID) [PMID 33961781]; JUN (IntAct) [PMID 25609649]; KBTBD6 (BioGRID) [PMID 33961781]; KBTBD7 (BioGRID) [PMID 33961781]; KRI1 (BioGRID) [PMID 33961781]; L1TD1 (IntAct) [PMID 25702638].
MRPL18 interacts with LAPTM5 (IntAct/BioGRID) [PMID 32296183]; LRPPRC (BioGRID) [PMID 32877691]; MAEA (BioGRID) [PMID 33961781]; MALSU1 (IntAct/BioGRID) [PMID 28892042, 33961781]; MCUB (BioGRID) [PMID 32877691]; MDH2 (BioGRID) [PMID 32877691]; METTL17 (BioGRID) [PMID 32877691]; MGST3 (IntAct) [PMID 29568061]; MIEF1 (IntAct) [PMID 28892042]; MKLN1 (BioGRID) [PMID 33961781]; MOV10 (BioGRID) [PMID 22658674]; MPHOSPH8 (IntAct/BioGRID) [PMID 26496610]; MRM1 (BioGRID) [PMID 29568061]; MRM3 (BioGRID) [PMID 33961781]; MRPL1 (IntAct/BioGRID) [PMID 26496610, 33961781]; MRPL10 (IntAct/BioGRID) [PMID 25278503, 28514442, 28892042, 33961781]; MRPL11 (IntAct/BioGRID) [PMID 25278503, 28892042, 32877691, 33961781]; MRPL12 (BioGRID) [PMID 33961781]; MRPL13 (IntAct/BioGRID) [PMID 25278503, 26344197, 28892042, 33961781]; MRPL14 (IntAct/BioGRID) [PMID 25278503, 28892042, 33961781]; MRPL15 (IntAct/BioGRID) [PMID 24981860, 25278503, 28892042, 33961781]; MRPL16 (IntAct/BioGRID) [PMID 25278503, 28892042, 33961781]; MRPL17 (IntAct/BioGRID) [PMID 24981860, 25278503, 26344197, 28892042, 33961781]; MRPL19 (IntAct/BioGRID) [PMID 24981860, 25278503, 26344197, 28892042, 33961781]; MRPL2 (IntAct/BioGRID) [PMID 25278503, 26344197, 28892042, 33961781].
MRPL18 interacts with MRPL20 (IntAct/BioGRID) [PMID 24981860, 25278503, 26344197, 28892042, 33961781]; MRPL21 (IntAct/BioGRID) [PMID 24981860, 25278503, 28892042, 33961781]; MRPL22 (IntAct/BioGRID) [PMID 25278503, 28892042, 33961781]; MRPL23 (IntAct/BioGRID) [PMID 25278503, 28892042, 33961781]; MRPL24 (IntAct/BioGRID) [PMID 25278503, 26344197, 28892042, 33961781]; MRPL27 (IntAct/BioGRID) [PMID 24981860, 25278503, 28892042, 33961781]; MRPL28 (IntAct/BioGRID) [PMID 24981860, 25278503, 28892042, 33961781]; MRPL3 (IntAct/BioGRID) [PMID 24981860, 25278503, 26344197, 28892042, 33961781]; MRPL30 (IntAct/BioGRID) [PMID 25278503, 28892042, 33961781]; MRPL32 (IntAct/BioGRID) [PMID 25278503, 26344197, 28892042, 33961781]; MRPL33 (IntAct/BioGRID) [PMID 25278503, 28892042, 33961781]; MRPL34 (IntAct/BioGRID) [PMID 25278503, 28892042, 33961781]; MRPL35 (IntAct/BioGRID) [PMID 25278503, 28892042, 33961781]; MRPL36 (IntAct) [PMID 25278503, 28892042]; MRPL37 (IntAct/BioGRID) [PMID 25278503, 26344197, 28892042, 33961781]; MRPL38 (IntAct/BioGRID) [PMID 24981860, 25278503, 28514442, 28892042, 32296183, 33961781]; MRPL39 (IntAct/BioGRID) [PMID 24981860, 25278503, 26186194, 28514442, 28892042, 33961781]; MRPL4 (IntAct/BioGRID) [PMID 24981860, 25278503, 26186194, 26344197, 28514442, 28892042 and 1 more]; MRPL40 (IntAct/BioGRID) [PMID 25278503, 28892042, 33961781]; MRPL41 (IntAct/BioGRID) [PMID 25278503, 28514442, 28892042, 33961781]; MRPL42 (IntAct/BioGRID) [PMID 25278503, 28514442, 28892042, 33961781]; MRPL43 (IntAct/BioGRID) [PMID 24981860, 25278503, 28892042, 33961781]; MRPL44 (IntAct/BioGRID) [PMID 24981860, 25278503, 28892042, 33961781]; MRPL45 (IntAct/BioGRID) [PMID 24981860, 25278503, 26344197, 28892042, 33961781]; MRPL46 (IntAct/BioGRID) [PMID 25278503, 28892042, 33961781].
MRPL18 interacts with MRPL47 (IntAct/BioGRID) [PMID 25278503, 26186194, 26344197, 28514442, 28892042, 33961781]; MRPL48 (IntAct/BioGRID) [PMID 25278503, 28892042, 33961781]; MRPL49 (IntAct/BioGRID) [PMID 24981860, 25278503, 28892042, 33961781]; MRPL50 (IntAct/BioGRID) [PMID 25278503, 26496610, 28514442, 28892042, 33961781]; MRPL51 (IntAct/BioGRID) [PMID 25278503, 28892042, 33961781]; MRPL52 (IntAct/BioGRID) [PMID 25278503, 28892042, 33961781]; MRPL53 (IntAct/BioGRID) [PMID 25278503, 28892042, 33961781]; MRPL54 (IntAct/BioGRID) [PMID 28892042, 33961781]; MRPL55 (IntAct/BioGRID) [PMID 28892042, 33961781]; MRPL57 (IntAct/BioGRID) [PMID 25278503, 28892042, 33961781]; MRPL58 (IntAct/BioGRID) [PMID 20186120, 25278503, 26344197, 28892042, 32877691, 33961781]; MRPL9 (IntAct/BioGRID) [PMID 24981860, 25278503, 26344197, 26496610, 28892042, 33961781]; MRPS10 (BioGRID) [PMID 33961781]; MRPS12 (BioGRID) [PMID 32877691]; MRPS14 (BioGRID) [PMID 33961781]; MRPS18A (IntAct/BioGRID) [PMID 24981860, 25278503, 28892042, 33961781]; MRPS24 (BioGRID) [PMID 33961781]; MRPS25 (BioGRID) [PMID 33961781]; MRPS26 (BioGRID) [PMID 32877691, 33961781]; MRPS27 (BioGRID) [PMID 33961781]; MRPS30 (IntAct/BioGRID) [PMID 25278503, 26186194, 28514442, 28892042, 33961781]; MRPS33 (BioGRID) [PMID 33961781]; MRPS35 (BioGRID) [PMID 33961781]; MRPS5 (BioGRID) [PMID 33961781]; MRPS7 (BioGRID) [PMID 26344197].
MRPL18 interacts with MRPS9 (BioGRID) [PMID 33961781]; MRRF (BioGRID) [PMID 32877691]; MSI1 (BioGRID) [PMID 33961781]; MSI2 (BioGRID) [PMID 33961781]; MT-CO1 (BioGRID) [PMID 33961781]; MT-CYB (BioGRID) [PMID 33961781]; MT-ND4 (BioGRID) [PMID 33961781]; MT-ND5 (BioGRID) [PMID 33961781]; MTERF3 (BioGRID) [PMID 32877691, 33961781]; MTIF3 (BioGRID) [PMID 32877691]; MTRES1 (BioGRID) [PMID 32877691]; MTRF1 (BioGRID) [PMID 32877691]; MTRFR (BioGRID) [PMID 32877691]; MYC (BioGRID) [PMID 35013218]; MYCN (BioGRID) [PMID 35013218]; NDUFAB1 (IntAct) [PMID 28892042]; NECTIN4 (DIP) [PMID 23236152]; NFX1 (BioGRID) [PMID 31059266]; NGRN (BioGRID) [PMID 32877691]; NHP2 (BioGRID) [PMID 24981860]; NOP16 (BioGRID) [PMID 33961781]; NPM1 (BioGRID) [PMID 23402259]; NXF1 (BioGRID) [PMID 22658674]; OXA1L (BioGRID) [PMID 33961781]; PIN4 (DIP) [PMID 23236152].
MRPL18 interacts with PMPCA (BioGRID) [PMID 32877691]; PMPCB (BioGRID) [PMID 32877691]; PPP1R21 (IntAct/BioGRID) [PMID 26496610]; PRKCZ (BioGRID) [PMID 29491746]; RANBP10 (BioGRID) [PMID 33961781]; RANBP9 (BioGRID) [PMID 33961781]; RARA (BioGRID) [PMID 23402259]; RASA1 (IntAct/BioGRID) [PMID 31980649]; RBMS2 (BioGRID) [PMID 33961781]; RECQL4 (BioGRID) [PMID 29229926]; RHOG (BioGRID) [PMID 31871319]; RMND5A (BioGRID) [PMID 33961781]; RMND5B (BioGRID) [PMID 33961781]; RPL10 (BioGRID) [PMID 33961781]; RPL13 (BioGRID) [PMID 26186194, 33961781]; RPL13A (BioGRID) [PMID 33961781]; RPL17 (BioGRID) [PMID 33961781]; RPL19 (BioGRID) [PMID 33961781]; RPL23A (BioGRID) [PMID 33961781]; RPL26L1 (BioGRID) [PMID 33961781]; RPL27A (BioGRID) [PMID 33961781]; RPL3 (BioGRID) [PMID 33961781]; RPL35 (BioGRID) [PMID 33961781]; RPL36AL (BioGRID) [PMID 33961781]; RPL37 (BioGRID) [PMID 33961781].
MRPL18 interacts with RPL4 (IntAct/DIP) [PMID 25866880]; RPL5 (IntAct/DIP) [PMID 25866880]; RPS11 (BioGRID) [PMID 26344197]; RPS20 (IntAct/DIP) [PMID 25866880]; RPS3 (IntAct/DIP) [PMID 25866880]; RPS6 (IntAct/DIP) [PMID 25866880]; RPS8 (IntAct/BioGRID) [PMID 26186194, 28514442, 33961781]; SLC25A12 (BioGRID) [PMID 32877691]; SMAD4 (BioGRID) [PMID 31932471]; SNRNP70 (BioGRID) [PMID 29802200]; SNRPD3 (DIP) [PMID 23236152]; SRSF10 (BioGRID) [PMID 24981860]; SRSF3 (BioGRID) [PMID 33961781]; SRSF7 (BioGRID) [PMID 33961781]; SRSF9 (BioGRID) [PMID 24981860]; SSBP1 (BioGRID) [PMID 24981860, 32877691]; TACO1 (BioGRID) [PMID 32877691]; TBRG4 (BioGRID) [PMID 32877691]; TNIP2 (BioGRID) [PMID 27609421]; TRA2A (BioGRID) [PMID 24981860]; TRA2B (BioGRID) [PMID 24981860]; TRIM67 (BioGRID) [PMID 36215168]; TRMT61B (IntAct/BioGRID) [PMID 29568061]; TRUB2 (BioGRID) [PMID 32877691]; TSFM (BioGRID) [PMID 32877691].
MRPL18 interacts with TUFM (BioGRID) [PMID 26344197, 32877691]; UBR1 (BioGRID) [PMID 33961781]; UTP25 (BioGRID) [PMID 24981860]; VIRMA (BioGRID) [PMID 29507755]; WDR26 (BioGRID) [PMID 33961781]; YBX1 (IntAct/BioGRID) [PMID 24981860, 33961781]; YBX2 (BioGRID) [PMID 33961781]; YPEL5 (BioGRID) [PMID 33961781]; ZMYND19 (BioGRID) [PMID 33961781]; ZNF346 (BioGRID) [PMID 33961781]; ZNF512 (BioGRID) [PMID 33961781]; ZNF574 (BioGRID) [PMID 33961781].
MRPL18 is in a complex with DAP3 (CORUM) [PMID 14681386]; GADD45GIP1 (IntAct) [PMID 14681455, 25838379, 26789594, 27023846]; KGD4 (CORUM) [PMID 14681386]; LACTB (CORUM) [PMID 14681386]; MRPL1 (IntAct/CORUM) [PMID 14681386, 14681455, 25838379, 26789594, 27023846]; MRPL10 (IntAct/CORUM) [PMID 14681386, 14681455, 25838379, 26789594, 27023846]; MRPL11 (IntAct/CORUM) [PMID 14681386, 14681455, 25838379, 26789594, 27023846]; MRPL12 (IntAct/CORUM) [PMID 14681386, 14681455, 25838379, 26789594, 27023846]; MRPL13 (IntAct/CORUM) [PMID 14681386, 14681455, 25838379, 26789594, 27023846]; MRPL14 (IntAct/CORUM) [PMID 14681386, 14681455, 25838379, 26789594, 27023846]; MRPL15 (IntAct/CORUM) [PMID 14681386, 14681455, 25838379, 26789594, 27023846]; MRPL16 (IntAct/CORUM) [PMID 14681386, 14681455, 25838379, 26789594, 27023846]; MRPL17 (IntAct/CORUM) [PMID 14681386, 14681455, 25838379, 26789594, 27023846]; MRPL19 (IntAct/CORUM) [PMID 14681386, 14681455, 25838379, 26789594, 27023846]; MRPL2 (IntAct/CORUM) [PMID 14681386, 14681455, 25838379, 26789594, 27023846]; MRPL20 (IntAct/CORUM) [PMID 14681386, 14681455, 25838379, 26789594, 27023846]; MRPL21 (IntAct/CORUM) [PMID 14681386, 14681455, 25838379, 26789594, 27023846]; MRPL22 (IntAct/CORUM) [PMID 14681386, 14681455, 25838379, 26789594, 27023846]; MRPL23 (IntAct/CORUM) [PMID 14681386, 14681455, 25838379, 26789594, 27023846]; MRPL24 (IntAct/CORUM) [PMID 14681386, 14681455, 25838379, 26789594, 27023846]; MRPL27 (IntAct/CORUM) [PMID 14681386, 14681455, 25838379, 26789594, 27023846]; MRPL28 (IntAct/CORUM) [PMID 14681386, 14681455, 25838379, 26789594, 27023846]; MRPL3 (IntAct/CORUM) [PMID 14681386, 14681455, 25838379, 26789594, 27023846]; MRPL30 (IntAct/CORUM) [PMID 14681386, 14681455, 25838379, 26789594, 27023846]; MRPL32 (IntAct/CORUM) [PMID 14681386, 14681455, 25838379, 26789594, 27023846].
MRPL18 is in a complex with MRPL33 (IntAct/CORUM) [PMID 14681386, 14681455, 25838379, 26789594, 27023846]; MRPL34 (IntAct/CORUM) [PMID 14681386, 14681455, 25838379, 26789594, 27023846]; MRPL35 (IntAct/CORUM) [PMID 14681386, 14681455, 25838379, 26789594, 27023846]; MRPL36 (IntAct/CORUM) [PMID 14681386, 14681455, 25838379, 26789594, 27023846]; MRPL37 (IntAct/CORUM) [PMID 14681386, 14681455, 25838379, 26789594, 27023846]; MRPL38 (IntAct/CORUM) [PMID 14681386, 14681455, 25838379, 26789594, 27023846]; MRPL39 (IntAct/CORUM) [PMID 14681386, 14681455, 25838379, 26789594, 27023846]; MRPL4 (IntAct/CORUM) [PMID 14681386, 14681455, 25838379, 26789594, 27023846]; MRPL40 (IntAct/CORUM) [PMID 14681386, 14681455, 25838379, 26789594, 27023846]; MRPL41 (IntAct/CORUM) [PMID 14681386, 14681455, 25838379, 26789594, 27023846]; MRPL42 (IntAct/CORUM) [PMID 14681386, 14681455, 25838379, 26789594, 27023846]; MRPL43 (IntAct/CORUM) [PMID 14681386, 14681455, 25838379, 26789594, 27023846]; MRPL44 (IntAct/CORUM) [PMID 14681386, 14681455, 25838379, 26789594, 27023846]; MRPL45 (IntAct/CORUM) [PMID 14681386, 14681455, 25838379, 26789594, 27023846]; MRPL46 (IntAct/CORUM) [PMID 14681386, 14681455, 25838379, 26789594, 27023846]; MRPL47 (IntAct/CORUM) [PMID 14681386, 14681455, 25838379, 26789594, 27023846]; MRPL48 (IntAct/CORUM) [PMID 14681386, 14681455, 25838379, 26789594, 27023846]; MRPL49 (IntAct/CORUM) [PMID 14681386, 14681455, 25838379, 26789594, 27023846]; MRPL50 (IntAct/CORUM) [PMID 14681386, 14681455, 25838379, 26789594, 27023846]; MRPL51 (IntAct/CORUM) [PMID 14681386, 14681455, 25838379, 26789594, 27023846]; MRPL52 (IntAct/CORUM) [PMID 14681386, 14681455, 25838379, 26789594, 27023846]; MRPL53 (IntAct/CORUM) [PMID 14681386, 14681455, 25838379, 26789594, 27023846]; MRPL54 (IntAct/CORUM) [PMID 14681386, 14681455, 25838379, 26789594, 27023846]; MRPL55 (IntAct/CORUM) [PMID 14681386, 14681455, 25838379, 26789594, 27023846]; MRPL57 (IntAct) [PMID 14681455, 25838379, 26789594, 27023846].
MRPL18 is in a complex with MRPL58 (IntAct) [PMID 14681455, 25838379, 26789594, 27023846]; MRPL9 (IntAct/CORUM) [PMID 14681386, 14681455, 25838379, 26789594, 27023846]; MRPS10 (CORUM) [PMID 14681386]; MRPS11 (CORUM) [PMID 14681386]; MRPS12 (CORUM) [PMID 14681386]; MRPS14 (CORUM) [PMID 14681386]; MRPS15 (CORUM) [PMID 14681386]; MRPS16 (CORUM) [PMID 14681386]; MRPS17 (CORUM) [PMID 14681386]; MRPS18A (IntAct/CORUM) [PMID 14681386, 14681455, 25838379, 26789594, 27023846]; MRPS18B (CORUM) [PMID 14681386]; MRPS18C (CORUM) [PMID 14681386]; MRPS2 (CORUM) [PMID 14681386]; MRPS21 (CORUM) [PMID 14681386]; MRPS22 (CORUM) [PMID 14681386]; MRPS23 (CORUM) [PMID 14681386]; MRPS24 (CORUM) [PMID 14681386]; MRPS25 (CORUM) [PMID 14681386]; MRPS26 (CORUM) [PMID 14681386]; MRPS27 (CORUM) [PMID 14681386]; MRPS28 (CORUM) [PMID 14681386]; MRPS30 (IntAct/CORUM) [PMID 14681386, 14681455, 25838379, 26789594, 27023846]; MRPS31 (CORUM) [PMID 14681386]; MRPS33 (CORUM) [PMID 14681386]; MRPS34 (CORUM) [PMID 14681386].
MRPL18 is in a complex with MRPS35 (CORUM) [PMID 14681386]; MRPS5 (CORUM) [PMID 14681386]; MRPS6 (CORUM) [PMID 14681386]; MRPS7 (CORUM) [PMID 14681386]; MRPS9 (CORUM) [PMID 14681386].